Stat4 (signal transducer and activator of transcription 4)
Mus musculus, ChIP-Atlas target genes

Method: ChIP-seq peaks within 1 kb of the transcription start site, averaged over public experiments; at most 1,000 genes are listed

Genes ranked by mean peak score (1000):
Skap2, Psmd3, Trappc2l, Galns, Cuta, Smc6, Gen1, Icam1, Irf9, Ankrd28, Sbno2, Stat3, Tnfaip8, Lsm4, Nipsnap3b, Ergic2, Pih1d1, Aldh16a1, Rab4b, Mettl4, Hnrnpr, Arih1, Qtgal, Ccdc150, Srebf1,
Myd88, Il18rap, Tedc2, Mettl13, Irf1, Fhip1b, Fastk, Kri1, Slc25a30, Taf4b, Cmtm6, Utp23, Sytl3, Irf8, Cep128, Tap1, Psmb9, Camta1, Gclm, Stag1, Nup153, Socs3, Nsun4, Akt2, Taf11,
Anks1, Gpr146, Gatad2a, Zfp58, Rhoq, Gtf2a2, Usp38, Cast, Casp4, Crem, Cfap126, Tcp1, Mrpl18, Sde2, Atf2, Mrpl52, Hsp90aa1, Cox7a2, Get4, Ube2l3, Stat5a, Orc4, Mbd5, Cic, Wdr48,
Huwe1, Atf7ip, Tbc1d15, Ubr1, Bhlhe40, Runx1, Zfp473, Vrk3, Lilrb4b, Kdm5c, Crebrf, Prodh, Phax, Aldh7a1, Cndp2, Gnai3, Atg16l1, Nudt8, Prps1, Lilrb4a, Rnf31, Psme2, Snu13, Ccnt2, Nsmce1,
Mrpl17, Cds2, Sltm, Dtx3l, Katnb1, Abhd11, Zfp317, Parp9, Gpr155, Ly6a, Ubr7, Gon7, Gm20604, Furin, Serpinb6a, Ripk1, Mpzl3, Dnajc13, Pus7l, Irak4, Serinc5, Mcl1, Lpp, Eef2kmt, Fkbp3,
H13, Hapstr1, Smim8, Arrdc2, Vps28, Irf2, Dyrk2, Adck1, Zbp1, Stat1, Il18r1, Chkb, Qars1, Cish, Nfkb2, Surf6, Dhrs9, Clnk, Qtman, Mrm3, Glod4, Gadd45a, Gbp7, Terf2ip, Kars1,
Proser3, Hspb6, Zfand5, Zap70, Psmc2, Dnajc2, Il6st, Arl6ip1, Trim41, Ptpn2, Tmed7, Eif1a, Virma, Rapgef6, Man1a, Rnh1, Nvl, Ankrd50, Tes, Eif5a, Sbno1, Vkorc1l1, Ubb, Zfp429, Plec,
Orai1, Nudt9, Spsb1, Zfp446, Stx11, Tars1, B4galt1, Slc41a1, Sphk1, Uqcrc2, Sugct, Mplkip, Nsrp1, Czib, Nfxl1, Fos, Crocc, Dtymk, Nudt13, Fgl2, Nemp1, Tox2, Evi5l, Golga7, Egr2,
Dennd5a, Map3k5, Fbxo30, Rpl22, Xrcc6, Desi1, Shisa5, Kctd13, Etv6, Prorsd1, Snrpd3, Gucd1, Gpr18, Slc35f5, Serpina3g, Serpina3f, Lrp8, Rsrc2, Kntc1, Vcf1, Mtnap1, Prpf40a, Mzt2, Arl6ip6, Pdcd6,
Samhd1, Ppp1r16b, Dynlt2a2, Dynlt2a3, Ptpn22, Uxt, Snx18, Mettl25, Ccdc59, Orc5, Kbtbd7, Irag2, Lag3, Klrk1, Naprt, Klrc2, Arhgap27, Tcte3, Cabcoco1, Tpt1, Dazap2, Cebpd, Htt, Bbs12, Saysd1,
Zfp696, Lpar5, Ermardl1, Smarcd2, Smap2, Osbpl1a, Tm9sf2, Atp11b, Acot7, Klrc3, Zfp91, Lpxn, Wdr36, Mettl21a, Ermardl2, Nop2, Ccdc97, Twf1, Ndel1, Tpgs1, Lax1, Maff, Flot1, Cgas, Nudcd1,
Eny2, Emp1, Nkg7, Ermard, Pde12, Hnrnpf, Asmt, Ano10, Pld3, 2310022A10Rik, Treml2, Ccr5, Pelo, Mob4, Nelfa, Eapp, Irgm1, Tacstd2, Pilrb1, Aars1, Il12rb2, Gimap5, Washc1, Pitpnb, Prdm9,
Ppp4c, Ppme1, C2cd3, Rbm43, Gramd4, Sema4d, Zfp1001, Ttbk2, Ncr1, Pdcd7, Fam53a, Rps21, Prpf4b, Armc5, Rfc2, Ldlrad4, Gbp5, Amz2, Taf5, Farsa, Klhdc2, Zfp458, P2ry14, Sp110, Rrad,
Csf2ra, Slc39a8, Shoc2, Bbip1, Akap9, Mul1, Timm9, 2700049A03Rik, Psap, Icosl, Sspn, Ssh2, Cluh, Tafa3, Calm2, Gm10509, Ikzf4, H2-T24, Vars1, D17H6S56E-5, Clptm1l, Psmf1, Gfus, Ifnar2, Cd82,
Ctsb, Bard1, Bcl2l1, Rnf185, Dmac2, Rbfa, Snf8, Arhgap30, Xtbd1, Fbxw8, Abhd17b, 1110059E24Rik, Tbc1d32, Arih2, Tmem134, Aip, Sipa1l3, Zfp456, Tmem33, Snap29, Pi4ka, Bcl6, Apobec3, Cyp1b1, Atp5f1d,
Med7, Isy1, Txn2, Csf1, Scaf11, Maf, Klhl6, Cela1, Gadd45b, Pon2, Btbd7, Nfkbie, Zfp983, Mtfr2, Nfat5, Ccnd2, Zcwpw2, Azi2, Atf6, Snrnp35, Rel, Abcf1, Lcp1, Rab5a, Slf1,
2210408I21Rik, Trim21, Mthfsl, Ddx10, Zfp1, Mbnl1, Cst7, Gzmb, Sptan1, Rer1, Morn1, Gm9949, Adrb2, Gorasp2, Atp5mc1, 1110002E22Rik, Tcf24, Slx1b, Bola2, Mok, Rundc1, Ptges3l, Ifng, Gpcpd1, Ift27,
Mob3c, Ublcp1, Gcc1, Ahi1, Sult2b1, Pcyt1a, Laptm5, Map3k8, Fam76a, Sap18b, Sap18, Dpysl2, Birc5, Riox1, Ivns1abp, Zbtb32, Pan2, Irak2, Arsg, Creb1, Rmp64, Rbks, Babam2, Dhcr7, Wdr77,
Atp5pb, Slc30a5, Ifnar1, Hmgn2, Gtf3a, Isca1, Ddx42, Ccdc47, Lgals3, Ppp1r12a, Opa3, Nadsyn1, Cmtr1, Cd53, Tm9sf1, Npc2, Isca2, Max, Cetn4, Prf1, Prdx4, Rnaseh2a, Uap1, Fas, Cstad,
Serpinb6b, Vps13d, Smc1a, Ribc1, Rpl36a, Smg7, Ociad1, Pa2g4, Inpp5a, Slc16a6, Rsl1, Ube2d1, Whr1, Dxo, Brf1, Gpd2, Kcnn4, Hspbp1, Fndc3a, Strn, Tmem65, Gbp4, Tnip2, Odad1, Bet1,
Ubald2, Dhx8, Rffl, Trp53inp1, Srrm1, Plscr1, Gstp3, Ranbp2, Cox18, Txk, Smc4, Mthfs, Ift80, Polg, Tnfsf14, Arid5a, Cdt1, Zfp142, Bcs1l, Pcif1, Dbp, Nt5dc3, U2surp, D16Ertd472e, Uimc1,
Gne, Sos2, Bclaf1, Slc4a7, Atp5po, Prkch, Nup54, Zfp62, Aaas, Tor1a, Atg10, Slc35e1, Pgap2, Ncapd2, Mrpl51, Relb, Apobec1, Grap2, Samd3, Esrra, Thg1l, Mthfr, Clcn6, Tspo, Sfi1,
Rbm17, Ppp1r3b, Rab6a, Eif3c, Tex14, Eloc, Ocel1, Tnpo3, Mvp, Vamp4, C1d, Pold3, Nfkbiz, Flt3l, Tmem167b, Gcnt1, Irgm2, Plscr2, Rbm45, Muc1, Rheb, Otub1, Uchl5, Ro60, Clk1,
A130010J15Rik, Txnip, Mob3a, Tmbim4, Morc3, Metrnl, Prkd2, Prepl, Camkmt, Trim30a, Ptger4, Mrpl4, Msh6, Pxylp1, Ino80c, Sirt6, Ankrd24, St7, Mtfmt, Dock2, Pdcd4, Clpp, Mnt, Pcgf5, Mmgt2,
Lrrc75a, Ubxn4, Gpr174, Pigt, Pibf1, Dis3, Asb7, Nup214, Spop, Trex1, AI467606, Fmnl3, Chaf1b, Ccnd3, Tut1, Nsun6, Afmid, Tusc1, Slfn8, Zfp87, Stard10, Scrn3, Cirsr, Hk1, A430005L14Rik,
Diaph1, Il2rb, Spty2d1, Susd6, Gzma, Akap10, Prr13, Ccdc138, Tcf4, Erc1, Mtres1, Trmt10a, Myl6b, Mttp, Nfkbia, Yars1, S100pbp, Psen2, Cep15, Slc39a13, Togaram1, Klhl28, Rwdd1, Btbd1, Lysmd3,
Fbrsl1, Ncbp3, Ptprc, Klf9, Surf2, Surf1, Ikzf3, Osm, Atp2b1, H4c3, Nsd3, Prr14l, Asxl2, Plekhm1, Rab18, Mms22l, Riok2, Nme1, Nfyb, Ndufaf3, Apoc2, Mrps23, Slc35a1, Rrp12, Soat2,
Prpf18, Hyls1, Ttc21a, Ccno, Zfp652, Numa1, Nras, Ptcd1, Crk, Cpsf4, Arl5b, Rars2, Orc3, Def6, Zbtb33, Adprs, Eif2ak3, Otulinl, Ski, Copb2, Tdg, Arl8b, 3300002I08Rik, Med31, 4930563E22Rik,
Xcl1, Palb2, Dctn5, Wdr82, Ppm1f, Nuf2, Htra2, Rbm27, Exosc4, Ctla2b, Insig1, Mterf1b, Ago3, Nucb1, Itk, Cltc, Smc5, Bltp2, Zfp69, Ptgr2, Magi3, Clic4, Klra1, Fibp, Chst14,
Tssc4, Afg2a, Nudt6, Prdm1, Nopchap1, Selplg, Ift46, Runx2, Atg4d, Htatsf1, Ecpas, Adamts14, Cd300lb, Cpeb4, Elf2, Xpo1, Zfp715, Wars2, Tsr2, Hspa8, Lat, Nup98, Gtpbp8, Mterf1a, Iws1,
Rnf168, Rassf1, Ddit3, H2-Q10, Thrap3, Exosc3, Tgfbr2, Pde4b, Cxxc1, Rps16, Raf1, Ptpre, Ehd1, Atg5, Mfng, Kat6a, Itgb7, Card6, Tnfaip1, Ift20, Tpm3, C87436, Arpc2, Pdcd5, Bltp3b,
Gins3, Entpd4b, Entpd4, Taco1, Gsk3a, Ciao3, Ubxn1, Pglyrp2, Dars2, Rmc1, Clint1, Slc68a1, Dhx16, Wipi2, Ctla2a, Srfbp1, Tlcd1, Rom1, Eml3, 3110040N11Rik, Epc1, Atr, 1700065D16Rik, Rock1, Dnajc10,
Spg11, Nabp1, Cenpw, Tmem35b, Hspa5, Cstf1, Aurka, Noc4l, Il3ra, Ddx51, Syk, Abcd4, Rpl27, Psma1, Lrp10, Tgoln2, Tgoln1, Txnrd1, Pfpl, Tnfaip3, Pomt1, Gvin1, Gvin2, Ifi206, Sppl3,
Eif4a1, Rb1cc1, Ippk, Polr2a, Spg7, Rbsn, Cd28, Sypl1, Sphk2, Rpl18, Mtmr4, Dock5, C1qbp, Taf3, Mapk14, Nipa2, Nelfb, Atp6v0d2, B2m, Zfp84, Sp4, Alg14, Tex2, Sh2d1b1, Rnf44,
BC003965, Cpne3, Nabp2, Ibtk, Atxn7l1, Tfpt, Prpf31, Cox19, Rpl9, Lias, Tab3, Stat4, Nyx, Zfp865, Uspl1, Polr2m, Fhit, Tirap, Cops8, Ccl3, Gpr55, Wwp1, Rap2a, Rabgef1, Axdnd1,
Dera, Tpk1, Trmt2a, Ranbp1, Get1, Riok1, Cage1, Lnpep, Nub1, Atp11c, Cox5a, S100a3, Naa15, Pik3cd, Tcea1, Il16, Kcnk7, Zbtb10, Zfp3, Rhot1, Helb, Acap1, Tmed2, Klhl18, Kif9,
Tfg, Nrm, Lbr, Zfp189, Mrpl50, Gbp8, Hspa14, Cdnf, Ube2f, Rbck1, Zfp639, Rbm28, Phf11b, Cltb, Atp5mc2, Zfp457, Socs2, Dennd11, Coxfa4l3, Stk40, Pml, Snrpc, Ndufa8, Morn5, Aldh18a1,
Mmut, Dph1, Cenpq, Aurkaip1, Top1, Dnajb1, A630001G21Rik, Birc3, Garin5a, Emc10, Ddx3x, Thoc1, Azin1, Dhx33, Dennd4b, Cpt2, Hace1, Nek8, Fli1, Bfsp2, Rab8a, Med4, Stk11ip, Psmb2, Gpn3,
Fam216a, Aebp2, Churc1, Bcl2l13, Pccb, Bola1, Glg1, Cirbp, S100a6, Gpatch2l, Cd244a, Ifi204, Yif1b, Epn1, Lin54, Scgb1c1, Limk2, Ctnnb1, Tmf1, Unkl, Stambpl1, Glt28d2, Osbp, H4c9, Iqch,
Aagab, Aacs, Dpep2, Zyx, Ccng1, Glipr1, Cant1, Sf3a3, Ifit3b, H4c1, H3c1, Nol8, Cenpp, Rdm1, Tmem131l, Topbp1, Vta1, Gnaq, Ist1, Tut7, Txlnb, Gimap7, Spryd7, Akap13, Eya2
